# SRP-dependent cotranslational protein targeting to membrane, signal sequence recognition

Organism: Schizosaccharomyces pombe
Source: Gene Ontology annotations
Aspect: biological process
Evidence codes: IBA biological aspect of ancestor; ISO sequence orthology; NAS non-traceable author statement

The process in which SRP binds to the signal peptide in a nascent protein, causing protein elongation to pause, during cotranslational membrane targeting.

Genes annotated directly (6):
- sec65 (RNA-binding signal recognition particle subunit Sec65): involved in, NAS PMID:2837764; IBA
- srp14 (signal recognition particle subunit Srp14): involved in, NAS PMID:2837764; ISO
- srp21 (signal recognition particle subunit Srp21): involved in, NAS PMID:2837764
- srp54 (RNA-binding signal recognition particle subunit Srp54): involved in, NAS PMID:2837764
- srp68 (putative signal recognition particle subunit protein): involved in, NAS PMID:2837764; ISO
- srp72 (signal recognition particle subunit Srp72): involved in, NAS PMID:2837764

Complexes and other annotated entities (1):
- Signal recognition particle: involved in, NAS PMID:2837764

Identifier: GO:0006617
Synonyms: signal sequence recognition during SRP-dependent cotranslational protein targeting to membrane; SRP-dependent cotranslational membrane targeting, signal sequence recognition; SRP-dependent cotranslational protein-membrane targeting, signal sequence recognition
Parent terms: is a protein-containing complex assembly; part of SRP-dependent cotranslational protein targeting to membrane
